GO term: negative regulation of focal adhesion disassembly
Species: Sus scrofa
Database: Gene Ontology annotations
Description: Any process that stops, prevents, or reduces the frequency, rate or extent of a focal adhesion into its constituent components.
Identifier: GO:0120184
Parent terms: is a regulation of focal adhesion disassembly; is a negative regulation of cell-substrate junction organization
Regulates: negatively regulates focal adhesion disassembly
Aspect: biological process
Evidence codes: IEA electronic annotation

Genes annotated directly (1):
- CUL5 (cullin 5): involved in, IEA
